Organism: Homo sapiens
Source: Gene Ontology annotations
Aspect: biological process
Evidence codes: IC inferred by curator; IEA electronic annotation

Genes annotated directly (2):
- CFL1 (cofilin 1): involved in, IEA
- LILRB2 (leukocyte immunoglobulin like receptor B2): involved in, IC

GO term: negative regulation of postsynaptic density organization
Any process that stops, prevents or reduces the frequency, rate or extent of postsynaptic density organization.
Identifier: GO:1905875
Synonyms: down regulation of post synaptic density organization; down regulation of post-synaptic density organization; down regulation of postsynaptic density organisation; down regulation of postsynaptic density organization; down regulation of PSD organization; down-regulation of post synaptic density organization
Parent terms: is a negative regulation of organelle organization; is a regulation of postsynaptic density organization
Regulates: negatively regulates postsynaptic density organization
